GO term: anterograde axonal transport of mitochondrion
Species: Caenorhabditis elegans
Database: Gene Ontology annotations
Description: The directed movement of mitochondria along microtubules in axons away from the cell body and towards the presynapse.
Identifier: GO:0098957
Synonyms: anterograde axon transport of mitochondria
Parent terms: is a anterograde axonal transport; is a axonal transport of mitochondrion
Aspect: biological process
Evidence codes: IBA biological aspect of ancestor; IEA electronic annotation; IMP mutant phenotype

Genes annotated directly (1):
- unc-116 (Kinesin heavy chain): involved in, IMP PMID:30254025; IBA; IEA
